# Leukemia_Schroers05_37genes

Organism: Homo sapiens
Source: GeneSigDB
Tissue: Leukemia
Study organism: Human
Platform: affy_HuGeneFL
Source paper: PMID 15759031, Figure71

Figure 7 Identification of genes differentially expressed in ZAP-70?CD38?  ZAP-70 CD38  and B-CLL samples with discordant ZAP-70/CD38 status

Genes (31):
- AEBP1 (AE binding protein 1)
- ALOX5 (arachidonate 5-lipoxygenase)
- BST2 (bone marrow stromal cell antigen 2)
- CCT8 (chaperonin containing TCP1 subunit 8)
- CD38 (CD38 molecule)
- CD5 (CD5 molecule)
- COX5A (cytochrome c oxidase subunit 5A)
- CUL7 (cullin 7)
- CXCR4 (C-X-C motif chemokine receptor 4)
- EIF5A (eukaryotic translation initiation factor 5A)
- ERH (ERH mRNA splicing and mitosis factor)
- GRN (granulin precursor)
- KDELR2 (KDEL endoplasmic reticulum protein retention receptor 2)
- LSS (lanosterol synthase)
- LTB (lymphotoxin beta)
- MX1 (MX dynamin like GTPase 1)
- MXI1 (MAX interactor 1, dimerization protein)
- NRIP1 (nuclear receptor interacting protein 1)
- PITPNA (phosphatidylinositol transfer protein alpha)
- POLR2J (RNA polymerase II subunit J)
- PSMB2 (proteasome 20S subunit beta 2)
- PSMB4 (proteasome 20S subunit beta 4)
- PSMB9 (proteasome 20S subunit beta 9)
- PSMD9 (proteasome 26S subunit, non-ATPase 9)
- RPL21 (ribosomal protein L21)
- SERPINF1 (serpin family F member 1)
- SOD1 (superoxide dismutase 1)
- STAT1 (signal transducer and activator of transcription 1)
- TAF12 (TATA-box binding protein associated factor 12)
- TALDO1 (transaldolase 1)
- TAP1 (transporter 1, ATP binding cassette subfamily B member)
